IMMUNE REPONSE TO SMALLPOX (SECRETED IL-1BETA)
Homo sapiens, Enrichr library GWAS Catalog 2025

Set type: genes mapped to variants associated with a trait
Resource: https://www.ebi.ac.uk/gwas

Genes (10):
- COL28A1 (collagen type XXVIII alpha 1 chain)
- DCHS2 (dachsous cadherin-related 2)
- EPGN (epithelial mitogen)
- MECOM (MDS1 and EVI1 complex locus)
- MTHFD2L (methylenetetrahydrofolate dehydrogenase (NADP+ dependent) 2 like)
- RAB6B (RAB6B, member RAS oncogene family)
- SLC15A1 (solute carrier family 15 member 1)
- SUPV3L1 (Suv3 like RNA helicase)
- VPS26A (VPS26 retromer complex component A)
- XKR4 (XK related 4)
